Organism: Homo sapiens
Source: DisGeNET, all sources
Class: Disease or Syndrome

Score 0.3 or more (4):
IDH1, IDH2, PTH1R, PTPN11

Score 0.1 to 0.3 (4):
COL2A1, TCOF1, POLR1C, POLR1D

Score below 0.1, mostly text-mined (14):
EXT1, HIF1A, PTHLH, ACVR2A, CTNNB1, EXT2, FGFR3, GNAS, ITGB3, PTH, STK11, VEGFA, EDIL3, ANGPTL4

Disease: Enchondromatosis
UMLS: C0014084
